Organism: Mus musculus
Source: CellMarker 2.0
Tissue: Arthrosis
Condition: normal

Marker genes (1):
- Lgr5 (leucine rich repeat containing G protein coupled receptor 5): experiment (PMID 31522976)

Cell type: Progenitor cell, Arthrosis
Cell Ontology: CL:0011026
Papers: Lgr5 and Col22a1 Mark Progenitor Cells in the Lineage toward Juvenile Articular Chondrocytes. Stem cell reports 2019 (PMID 31522976)
